IFI16
Homo sapiens, miEAA, NPInter mature

microRNAs (17):
hsa-miR-4269, hsa-miR-199a-3p, hsa-miR-199b-3p, hsa-miR-1305, hsa-miR-769-3p, hsa-miR-449c-3p, hsa-miR-9-3p, hsa-miR-876-3p, hsa-miR-3159, hsa-miR-323a-3p, hsa-miR-297, hsa-miR-587, hsa-miR-124-3p, hsa-miR-3129-5p, hsa-miR-4255, hsa-miR-506-3p, hsa-miR-493-3p
